# positive regulation of transcription of nucleolar large rRNA by RNA polymerase I

Organism: Homo sapiens
Source: Gene Ontology annotations
Aspect: biological process
Evidence codes: IBA biological aspect of ancestor; IDA direct assay; IGI genetic interaction; IMP mutant phenotype

Any process that activates or increases the frequency, rate or extent of transcription of nuclear large rRNA mediated by RNA polymerase I.

Genes annotated directly (11):
- MARS1 (methionyl-tRNA synthetase 1): involved in, IMP PMID:10791971
- PWP1 (PWP1 homolog, endonuclein): involved in, IDA PMID:29065309; IBA
- SMARCA4 (SWI/SNF related BAF chromatin remodeling complex subunit ATPase 4): involved in, IMP PMID:22368283
- NOL11 (nucleolar protein 11): involved in, IMP PMID:22916032
- MTOR (mechanistic target of rapamycin kinase): involved in, IMP (occurs in mammary gland epithelial cell; has input PIH1D1) PMID:24036451
- SIRT7 (sirtuin 7): involved in, IDA PMID:24207024
- PIH1D1 (PIH1 domain containing 1): involved in, IGI with SMARCB1 PMID:22368283; IMP PMID:22368283; IMP (occurs in mammary gland epithelial cell; happens during positive regulation of TORC1 signaling; happens during positive regulation of protein-containing complex assembly) PMID:24036451
- SMARCB1 (SWI/SNF related BAF chromatin remodeling complex subunit B1): involved in, IGI with PIH1D1 PMID:22368283; IMP PMID:22368283
- DDX11 (DEAD/H-box helicase 11): involved in, IMP PMID:26089203
- IPPK (inositol-pentakisphosphate 2-kinase): involved in, IMP PMID:23203802
- NUCLEOLIN (nucleolin multifunctional protein): involved in, IMP PMID:24071584

Identifier: GO:1901838
Synonyms: activation of transcription of nuclear rRNA large Pol I transcript; positive regulation of transcription of nuclear large rRNA transcript from RNA polymerase I promoter; positive regulation of transcription of nuclear rRNA large Pol I transcript; up regulation of transcription of nuclear large rRNA transcript from RNA polymerase I promoter; up regulation of transcription of nuclear rRNA large Pol I transcript; up-regulation of transcription of nuclear large rRNA transcript from RNA polymerase I promoter
Parent terms: is a positive regulation of transcription by RNA polymerase I; is a regulation of transcription of nucleolar large rRNA by RNA polymerase I
Regulates: positively regulates nucleolar large rRNA transcription by RNA polymerase I
